Organism: Homo sapiens
Source: Harmonizome dataset Klijn et al., Nat. Biotechnol., 2015 Cell Line Gene Expression Profiles
Set type: cell line
Association: gene-cell line associations by differential expression of gene across cell lines
Measurement: gene expression by RNA-seq

High expression (559):
NUP98, WDR44, RRM1, PGAP2, SLF1, LOC100505942, KIF13A, PIK3C2B, CEP126, LINC00987, MYLK3, ZNF195, SPECC1, CRTC3, RHOG, PRR5L, TTC33, ICE1, CHML, PPP1R15B, CPLANE1, CNNM2, SNRNP48, YAP1, DAB2,
HEATR5A, ATP1B3, RAD1, C1QTNF6, PC, AVPI1, LANCL1, DNAH17, LOC153684, ADARB1, CD55, NIPBL, CASP9, OGDH, MYO1E, TRIM68, KLHL13, PDE8B, RIMKLB, CPS1, ANKFY1, HUWE1, BAG1, LMTK1, CDKN1C,
NADK2, L1CAM, ZXDB, LOC648987, GCGR, LOC100132356, BTBD3, SLC39A10, OXCT1, CHD3, TNFSF9, PTP4A1, LOC100128077, SLC30A1, OSBPL5, EML2-AS1, TEAD1, ENO3, MGA, TFAP2A, H19, VWA5A, MAP3K15, MBNL3, OTULIN,
SLC25A27, ROCK2, ITPR1, DROSHA, IMPA2, PDHA1, LHX4, MED11, ADAMTSL4, NNT-AS1, MAP2K6, SERPINB6, C5orf34, SNORD16, BEGAIN, RASIP1, WNK1, DNAJC21, FBXO4, CLTCL1, PRMT7, MRPS30, ZNF641, MATCAP2, NNT,
CARD6, IQGAP1, MORF4L2, ALG10B, COL4A4, STAC2, LHX4-AS1, LOC100268168, OSBP2, CSAD, BCO2, DDX46, CYB5D1, ASPM, SDHA, AHI1, ATXN10, KIAA0825, B4GALT1, ITGA1, MTRR, HCCS, ARAF, FER, AP4E1,
HEXIM1, YOD1, TRAFD1, SUV39H1, PLCD3, MIR23AHG, COASY, RIMOC1, NDUFS6, RPA1, ALDH5A1, HACD2, ZBTB35, HCG11, ILRUN, PAIP1, YY2, UBQLN2, TTC39C, MIR3936HG, TMEM160, NUP155, NDUFC2-KCTD14, ANKRD52, SIK1,
S100A4, SLC41A3, NSUN2, LY6K, PRDX6, DOCK5, PRPS1, ABCF1, PFKFB2, ABCD1, TGM1, GREB1L, CARS2, ADCY9, ERCC6, SETD1B, ST7-OT4, MOCOS, LOC100288181, TM4SF1, GLT8D2, EXOC3, GPLD1, DISP1, RTL10,
ADGRG4, HSPA4L, MRPL36, FN3KRP, NRG4, ASCC3, FUNDC2, FSTL3, TCEAL1, NKRF, NEAT1, GOLPH3, ASPSCR1, SNRPGP15, SH3PXD2A, NDUFC2, MFF, PNPLA6, GMNN, STK38, TENT5A, ZZEF1, SLC7A6, BACE2, INTS7,
ANKH, MARCHF6, PSCA, AJM1, PRKAA1, KYAT1, MOSPD1, POLA1, RAB42, FBLN1, DMAP1, NR4A3, DAG1, TFRC, LOC100130691, TBX1, AGFG2, PLP2, PGBD3, CCT5, MRI1, HYAL1, BOD1L1, USP2, RLIM,
RAET1E-AS1, MICA, FASTKD3, MBTPS2, SLC16A6, BLTP3A, TNFAIP1, RBBP7, PLS3, TNS1, CMC2, BTD, DCST1, SCARNA12, NPR3, PGRMC2, SRI, DUSP1, LOC100506639, SEMA3B, MAP7, MALT1, ABCB7, SNORD52, BLTP2,
IPO9, PINK1, ATF1, PALS1, GALNT2, TARS1, PITX1, RBM41, HFE, COL12A1, RNF167, SNORD84, MORF4L1, CSRP1, ATRX, ABCA5, TARBP1, LOC284023, TRABD2A, USP9X, COL4A3, SREBF1, CARMIL1, EML2, TMEM14C,
CCDC43, CENPN, LINC00294, APEX2, SMAD2, RAPGEF2, SCAF11, TENT4A, PDCD6, SCCPDH, VTN, WFDC21P, IL20RB, LIMCH1, SNORD4B, FLYWCH2, NPR1, SNORD65, NR4A2, FANCB, RNF19A, ERGIC1, DLGAP1-AS1, WHRN, NDUFB11,
DHRS1, MIR877, PRP4K, CDKL5, SPTAN1, CCDC127, OPN3, CDK16, TINCR, DBF4B, FXR2, BRIX1, ZBTB7B, HPS5, IREB2, PTS, RHOV, STAT5B, RAET1G, LOC338667, NCOA7, HNRNPH2, CPEB4, LONRF3, PAFAH1B1,
RPL36A-HNRNPH2, LOC728613, SYNPO, BAG2, NKAP, STAT3, HECTD2, SYT12, PGBD1, SUSD2, WDR70, TRAM1, GYS1, DENND5B, MPP3, GGN, SMAD6, FLJ38717, NUP188, ASIC3, CTDNEP1, LSM11, SNTB2, EGFR, TUBGCP4,
ROBO1, IFITM2, DTL, LUC7L3, RBSN, TKT, HMGN5, SLC9A6, RETREG1, MINK1, HP1BP3, TEKTIP1, POLN, CELA2B, SPACA6, KCTD3, TICRR, TANGO6, SPIN1, TNNC1, SLC7A5, ZSCAN12, ALDH3B1, MRPL34, SLC22A5,
NPIPB4, FARS2, SCML1, P2RX5, TMEM267, PDE4D, CRIP1, GABARAPL1, NCOR1, PRDM15, TCP11L1, C5orf22, KCTD14, ATAD1, ALG8, KHDC4, RPL23AP64, NSD1, PTEN, COPA, BEX3, ST7-AS1, MFSD12, GALNT1, ANAPC7,
OASL, ZSWIM4, ZBED3, DDX3X, NFE2L2, TCEAL4, WRNIP1, SSR4P1, LINC01278, KIF14, STOM, HTATSF1, ADAMTSL5, FBXL19-AS1, FAM167B, SLC16A8, HNRNPU, POLDIP2, GORAB, MTCH1, NAA38, ARPC5, DYNLT3, PITPNM3, ZNF622,
ANTXR1, TSC22D3, EEF2K, HERC4, FOXC1, TMOD3, NOTUM, RICTOR, GUSBP1, NCKIPSD, LAS1L, EPB41L4A, AHRR, SNORD18A, MED14, FAM227A, SNORD48, CLPTM1L, SLFNL1, YTHDC2, CA5B, LOC100507487, TRPV1, ZFX, URGCP-MRPS24,
SLC6A9, COBLL1, PRPF8, HEXIM2, ZMAT3, CFL2, AP2A2, CFL1P1, FERMT2, ATP2B1, SMC1A, RGS2, CTNNA1, PAPLN, ULK1, SLC38A2, PHLPP2, LYG2, ACBD4, PALLD, SCARA3, ACAD9, FAM199X, PMF1-BGLAP, LOC100287290,
SPAG5-AS1, SH3BP5, PPT2, MRPS24, MRS2, WDR45, RNPEP, TOGARAM2, HGSNAT, COX7B, NFKBIL1, SMC2, HDAC4, GRAMD1B, CSPG4, LOC100507547, MESP1, COL5A1, PLOD2, ATP7A, PMF1, THRA, CENPF, ANO8, ATP1B1,
SRD5A1, SKIC3, AQP3, ZFHX3, CEP72, FAM120C, KIF28P, ZFC3H1, CDK2, CLIP1, ONECUT2, SKP2, TMEM107, STAG2, CD46, GBF1, NAA80, DHX16, DRAM1, SPAG5, LOC100506518, RACGAP1, EXO1, RPL37, VSIG10,
BRD9, BTN2A3P, ST7, HSBP1L1, TREX1, MSLN, GNL3L, POU5F1, NUDT6, DDX59, LINC00963, CHRNA10, LMO7, JUND, AHCTF1, DXO, KCND1, SLC46A1, GUSBP2, TRIP13, SNORD20, IVNS1ABP, GOLGA8B, INF2, TAS2R20,
CD4, RBBP6, MIS12, NDEL1, GPS2, NBEAL1, GOLGA8A, H2AC15, VAMP1

Low expression (513):
ZNF551 MYH16 GUF1 ZNF850 HOMER2 LSM7 CASP3 INTS6L COLEC11 ZNF137P LMCD1 ZNF718 THBS4 CYP4V2 LINC00663 SGTA AKNA ZMYND8 MAPRE1 VPS37D LRRN4CL RN7SL1 ZNF141 FAM117A ARID5A
SEC16B HYLS1 LRRC20 KLHDC1 CENPU CPNE5 ITGA9 DGUOK ZNF268 MEIG1 DCTD ZNF93 MFSD2A LOC401127 KCTD5 STK40 RAPGEF5 UBE2L6 ZNF461 MYH15 PBDC1 MYBPC2 CMTM7 STK11 TMEM128
ALG1L2 ZNF154 TET1 SPRED2 SCOC-AS1 TACR2 FCER1G LRRC17 HEBP2 ANKRD31 ZNF608 CRCP STAP2 REPS1 RAB36 PTPRG PIWIL4 ZBTB18 TBR1 CATSPERD LRTM3 THEMIS2 LMNB2 MUM1 IRAG1
LOC100506990 MIR1182 ZNF701 CATSPERG FOXN2 LOC100129931 GTF2IRD2P1 ANKRD27 LOC100289495 SIGLEC10 CORO1A SAXO4 LOC257396 SSPN NCKAP1L SCOC N4BP2L1 RALY XKR8 PLPBP RTCA BEND7 NCK2 ABRACL PGAP6
CHIC2 GPR68 PTAFR NUP54 STYXL1 DGLUCY TRAPPC11 TIAM1 OCLN GAL3ST4 PRIMPOL LYPLAL1 ZNF430 EXOC1 ABCA1 APBA1 ABAT SVBP CMTM6 SCG2 TMEM167B ZNF273 CYB5R2 UQCC1 TBC1D14
UBE2D3 LCP1 NMNAT1 HIC2 FLT3LG UFSP2 PLCH1 CACNB4 C19orf25 HSD17B14 HOMER1 PLEKHJ1 ROBO3 MGARP TMEM53 ITGAX SOCS1 CA13 SACK1E KLF16 CERS6 BTBD8 SH3BP1 SLC22A20P TP53INP1
PI4KAP1 ZNF404 DNPEP HCLS1 ADGRV1 APIP ABCA11P RASGRP4 UBE2K CARS1 FIP1L1 C2orf81 EPHA4 RAG1 ACSL1 ZDHHC20 SLIT1 DDOST IRF2 ENDOD1 RNU2-1 AQP11 FUT4 DISP2 PDRG1
ZNF875 ZNF567 IFT52 CFAP97 TMEM51-AS1 SNX32 FERMT3 NFKBIB SNX21 ZNF681 RN7SL2 ZNF649 AVL9 ZNF709 CLMN TSPAN5 SNX30 MEI1 RPEL1 ELOVL7 CERS4 TEF PRMT1 TSGA10 RASSF4
DPP3 APLF DARS1 GCNT1 CMTM8 TMEM121B SLC39A11 PSMD8 ZNF773 MED30 SRC DEPP1 TRIM72 FAM89A ZNF514 DRAP1 EIF1AD TLL2 UBA7 TRAPPC6A SDAD1 PSMG3-AS1 ZNF28 VWA1 DHRS12
ENOPH1 PARP11 ZNF14 RPIA RAMAC MAFG-AS1 SPRY4 PTPRG-AS1 C11ORF48 CYB561D1 ZNF525 ZNF100 HLA-L SLC27A3 CTSK CETN3 LOC100507462 HMGB1 RNU2-2 COLGALT2 RELL2 C11orf65 LCK KXD1 TMEM87B
OAZ1 ZNF721 PCDHGA10 ZNF117 PAIP2B CTSO RGS14 ZNF460 KIF3C FAU ZNF22-AS1 GRID2IP APOC1 PCDHGA11 MDK PCDHGB2 EMILIN2 CLTRN FRG1 CCDC90B PCDHGB4 FUT8-AS1 FAM3C PCDHGB1 CFAP221
PCDHGA5 UBE2V1 PCDHGB7 ZNF468 PCDHGB3 PCDHGA12 SLC12A2 PCDHGB5 PCDHGB6 ZNF837 ACVR1C LAMTOR3 SAP18 ZNF85 CDIN1 RNF32-DT MAGOH PCDHGA3 PCDHGC5 CBFA2T2 IL17D PCDHGC4 RAB15 LOC100506286 PCDHGA8
HIP1 CPPED1 CTNNBL1 DLGAP4 PCDHGA6 IFT57 ZBTB49 TIGD7 SGK2 TMEM150C COG3 RBM43 SLC12A2-DT MCRIP1 LOC100507577 CDC34 GTSE1-DT MORN3 PCDHGC3 RADX KBTBD8 BATF2 CARD19 ANK3 CDK5R1
MOB3A GPR146 EIF1B-AS1 PCDHGA2 TLNRD1 AFDN CAPN5 ZNF408 LOC143188 TRIM9 CNIH3 GOLGA7B PGF LRRC8C BSX STMN3 UFM1 FAM86HP SCAMP4 MYO1D SLC46A3 CEBPG ADAM19 ZBTB2 GRIP1
SMIM15 OCIAD1 PCDHGA4 PFKFB3 BCL10 VILL AP1AR ANKRD24 MERTK GUCA1B FBL MED13L UQCR11 KLHL36 GSAP PCDHGA9 PRPF40B SP110 PIK3R1 DENR NOS3 LNX2 TIMM13 MIR1227 LOC100507002
ZNF253 PCDHGA1 IDS BTBD2 SNN ASPHD2 CNPPD1 ZNF114 MYEF2 PYCARD PPP4R4 KIRREL2 TIGD4 CSNK1G2 CCZ1B POLR1D ZNF600 PEDS1-UBE2V1 TM9SF4 APH1A TRPT1 DZIP3 EGR1 NSMF MAP1LC3A
CEP20 FMNL3 DNTTIP1 TXNDC12 CHMP4B RAD9A CD79A CEP41 TOP1 ITGA7 PBX3 SRSF9 RPRD1B VPS37C DIAPH2 CYP20A1 ZNF83 LAP3 ANKRD13D THBS2 CCDC71L SLC24A5 ZNF395 SELENOF MMD
RNF4 TADA2B C20orf96 SYTL1 SHKBP1 PATL2 ZNF763 TNFRSF18 LAT2 TSPAN3 LY75-CD302 SYTL3 SPRY1 MEIOB CSK FBXO36 TERT LOC100506207 ISY1-RAB43 VGF GRK3 MRPL49 ANTXR2 PCDHGA7 MIR1909
B4GALNT3 XKR9 ZFP14 NMB ANKRD6 OGFOD3 MED16 LOC390937 PHF13 LOC654342 CCDC30 SH3RF1 ENKUR ISY1 KRABD5 INPP4B GPT2 SH2B3 TMEM229B ZNF775 SOX7 PPM1J PPP4C ARHGEF6 CIRBP
SLC2A6 MYH14 DOP1B TMEM179B UBE2N FBXO32 PIK3AP1 CRY2 RBM38 SHLD1 UTP3 ZNF425 RGS12 FES ZNF22 GPSM3 GPR3 STKLD1 PAQR8 ZNF611 C6orf52 MRPL21 SMC1B TMEM169 VN1R1
SPMIP4 ANO1 SMIM20 SCAF8 GAR1 CCDC146 FER1L4 BRSK1 FBXL9P TBC1D5 PXMP4 ZCWPW1 HMGCL

Gene set: HEP-2
A immortal human uterine cervix-derived cell line cell that has the characteristics: Supports growth of arvovirus and measles virus. A sabuline of HeLa cell (HeLa contamination). TKG0403 (Deposited from Tohoku Univ.). (Cell Line Ontology, CLO_0050927)
